Organism: Caenorhabditis elegans
Source: Alliance of Genome Resources disease annotations
Evidence codes: IEA electronic annotation

Associated genes (1):
- hum-4 (Myosin motor domain-containing protein): implicated via orthology, IEA based on MYO15A (Hsa), Myo15a (Mmu)

Disease: autosomal recessive nonsyndromic deafness 3
An autosomal recessive nonsyndromic deafness that is characterized by prelingual onset with severe to profound, stable hearing loss and has material basis in mutation in the MYO15A gene on chromosome 17p11.
Identifier: DOID:0110488
Synonyms: autosomal recessive deafness 3; autosomal recessive deafness 3, neurosensory nonsyndromic recessive deafness 3; autosomal recessive nonsyndromic hearing loss 3; DFNB3; neurosensory nonsyndromic recessive deafness 3; NRSD3
Parent terms: is a autosomal recessive nonsyndromic deafness
